Organism: Homo sapiens
Source: Orphanet rare diseases and associated genes

Associated genes (1):
- CYP2U1 (cytochrome P450 family 2 subfamily U member 1): disease-causing germline mutation(s), PMID:23176821

Disease: Autosomal recessive spastic paraplegia type 56
A rare form of hereditary spastic paraplegia characterized by delayed walking, toe walking, unsteady and spastic gait, hyperreflexia of the lower limbs, and extensor plantar responses. Upper limbs spasticity and dystonia, subclinical axonal neuropathy, cognitive impairment and intellectual disability have also been associated.
Identifier: ORPHA:320411
Parent terms: is a Pure or complex autosomal recessive spastic paraplegia; is a Rare syndromic intellectual disability without multiple congenital anomalies/dysmorphic syndrome
